ANP32E
Homo sapiens, miEAA, miRTarBase mature

microRNAs (94):
- hsa-miR-548aa
- hsa-miR-5002-5p
- hsa-miR-367-3p
- hsa-miR-3714
- hsa-miR-548at-3p
- hsa-miR-4735-5p
- hsa-miR-4768-3p
- hsa-miR-6834-3p
- hsa-miR-4722-5p
- hsa-miR-548at-5p
- hsa-miR-548k
- hsa-miR-3168
- hsa-miR-92a-3p
- hsa-miR-16-1-3p
- hsa-miR-4797-3p
- hsa-miR-195-3p
- hsa-miR-3161
- hsa-miR-4635
- hsa-miR-5584-3p
- hsa-miR-2116-5p
- hsa-miR-206
- hsa-miR-593-3p
- hsa-miR-3658
- hsa-miR-25-3p
- hsa-miR-590-3p
- hsa-miR-3929
- hsa-miR-510-5p
- hsa-miR-4433b-5p
- hsa-miR-520h
- hsa-miR-216b-5p
- hsa-miR-16-2-3p
- hsa-miR-5690
- hsa-miR-32-5p
- hsa-miR-124-3p
- hsa-miR-506-3p
- hsa-miR-940
- hsa-miR-548ap-3p
- hsa-miR-1-3p
- hsa-miR-4684-5p
- hsa-miR-6505-5p
- hsa-miR-4433a-5p
- hsa-miR-4421
- hsa-miR-548n
- hsa-miR-561-3p
- hsa-miR-7160-5p
- hsa-miR-1827
- hsa-miR-5684
- hsa-miR-548av-5p
- hsa-miR-485-5p
- hsa-miR-6884-5p
- hsa-miR-4426
- hsa-miR-92b-3p
- hsa-miR-613
- hsa-miR-548ay-3p
- hsa-miR-148b-5p
- hsa-miR-4649-3p
- hsa-miR-5699-3p
- hsa-miR-4775
- hsa-miR-5011-5p
- hsa-miR-877-3p
- hsa-miR-6732-3p
- hsa-miR-548l
- hsa-miR-548as-3p
- hsa-let-7b-5p
- hsa-miR-6771-5p
- hsa-miR-6715a-3p
- hsa-miR-3910
- hsa-miR-7977
- hsa-miR-665
- hsa-miR-1277-5p
- hsa-miR-8054
- hsa-miR-497-3p
- hsa-miR-4662b
- hsa-miR-6874-3p
- hsa-miR-3973
- hsa-miR-4668-5p
- hsa-miR-6746-5p
- hsa-miR-363-3p
- hsa-miR-10a-5p
- hsa-miR-599
- hsa-miR-548t-3p
- hsa-miR-4647
- hsa-miR-7856-5p
- hsa-miR-4478
- hsa-miR-512-5p
- hsa-miR-6895-3p
- hsa-miR-339-5p
- hsa-miR-4477b
- hsa-miR-520g-3p
- hsa-miR-6808-5p
- hsa-miR-128-3p
- hsa-miR-6818-3p
- hsa-miR-6893-5p
- hsa-miR-10b-5p
